# neuron intrinsic apoptotic signaling pathway in response to oxidative stress

Organism: Homo sapiens
Source: Gene Ontology annotations
Aspect: biological process
Evidence codes: IGI genetic interaction

The series of molecular signals in which an intracellular signal is conveyed to trigger the apoptotic death of a neuron. The pathway is induced in response to oxidative stress, a state often resulting from exposure to high levels of reactive oxygen species, and ends when the execution phase of apoptosis is triggered.

Genes annotated directly (2):
- DAXX (death domain associated protein): involved in, IGI with MAP3K5 PMID:15983381
- MAP3K5 (mitogen-activated protein kinase kinase kinase 5): involved in, IGI with DAXX PMID:15983381

Identifier: GO:0036480
Parent terms: is a intrinsic apoptotic signaling pathway in response to oxidative stress; part of neuron apoptotic process
